Organism: Macaca mulatta
Source: Gene Ontology annotations
Aspect: biological process
Evidence codes: IBA biological aspect of ancestor; IEA electronic annotation

Genes annotated directly (2):
- ABAT (4-aminobutyrate aminotransferase): involved in, IBA
- ALDH5A1 (aldehyde dehydrogenase 5 family member A1): involved in, IBA; IEA

GO term: GABA catabolic process
The chemical reactions and pathways resulting in the breakdown of gamma-aminobutyric acid (GABA).
Identifier: GO:0009450
Synonyms: 4-aminobutanoate catabolic process; 4-aminobutanoate catabolism; 4-aminobutyrate catabolic process; 4-aminobutyrate catabolism; GABA catabolism; gamma-aminobutyric acid breakdown
Parent terms: is a amino acid catabolic process; is a non-proteinogenic amino acid catabolic process
